lymphocyte chemotaxis
Homo sapiens, Harmonizome dataset GO Biological Process Annotations 2023

The directed movement of a lymphocyte in response to an external stimulus. (Gene Ontology, GO_0048247)

Link: http://amigo.geneontology.org/amigo/term/GO_0048247
Set type: biological process
Association: gene-biological process associations from curated gene annotations
Measurement: association by literature curation

Genes (45):
DEFA1, CCL2, GPR15LG, CCL25, XCL2, CCL21, CXCL11, CYP7B1, CCL1, SLC12A2, CX3CL1, CCL3L1, CCL3, MSMP, HSD3B7, KLF5, CCL11, CCL22, PIK3CD, CCL7, CXCL13, CXCL16, CCL19, GPR183, GAS6,
CCL14, CCL23, PIK3CG, CCL15, CCL24, CCL18, CH25H, ADAM8, CCL17, CCL16, SAA1, CCL26, CCL4, CCL8, CCL13, CXCL10, CCL5, CCL20, XCL1, CCL4L1
